UO31
Homo sapiens, Enrichr library NCI-60 Cancer Cell Lines

Set type: genes highly expressed in a cancer cell line relative to other lines
Resource: http://biogps.org/downloads/

Genes (82):
- IQCE (IQ motif containing E)
- ABTB2 (ankyrin repeat and BTB domain containing 2)
- PROCR (protein C receptor)
- PTGIS (prostaglandin I2 synthase)
- JPT2 (Jupiter microtubule associated homolog 2)
- PVR (PVR cell adhesion molecule)
- ARPC4 (actin related protein 2/3 complex subunit 4)
- MYRF (myelin regulatory factor)
- PIDD1 (p53-induced death domain protein 1)
- PAK3 (p21 (RAC1) activated kinase 3)
- DAPK3 (death associated protein kinase 3)
- MAPKAPK3 (MAPK activated protein kinase 3)
- CDH4 (cadherin 4)
- MTCL1 (microtubule crosslinking factor 1)
- CDCP1 (CUB domain containing protein 1)
- DCBLD2 (discoidin, CUB and LCCL domain containing 2)
- PLEC (plectin)
- PML (PML nuclear body scaffold)
- NR2F2 (nuclear receptor subfamily 2 group F member 2)
- ELK3 (ETS transcription factor ELK3)
- BAX (BCL2 associated X, apoptosis regulator)
- UGCG (UDP-glucose ceramide glucosyltransferase)
- WSCD1 (WSC domain sialate O sulfotransferase 1)
- SPAG1 (sperm associated antigen 1)
- NF2 (NF2, moesin-ezrin-radixin like (MERLIN) tumor suppressor)
- PTPN11 (protein tyrosine phosphatase non-receptor type 11)
- ADCY9 (adenylate cyclase 9)
- NCLN (nicalin)
- EIF4G1 (eukaryotic translation initiation factor 4 gamma 1)
- CXCL6 (C-X-C motif chemokine ligand 6)
- FOXL2 (forkhead box L2)
- HSPA4L (heat shock protein family A (Hsp70) member 4 like)
- CXCL1 (C-X-C motif chemokine ligand 1)
- C3orf52 (chromosome 3 open reading frame 52)
- CASK (calcium/calmodulin dependent serine protein kinase)
- DZIP3 (DAZ interacting zinc finger protein 3)
- ENTPD7 (ectonucleoside triphosphate diphosphohydrolase 7)
- RBPMS (RNA binding protein, mRNA processing factor)
- PKIA (cAMP-dependent protein kinase inhibitor alpha)
- RBM19 (RNA binding motif protein 19)
- TELO2 (telomere maintenance 2)
- RHOT2 (ras homolog family member T2)
- NTF3 (neurotrophin 3)
- MICAL2 (microtubule associated monooxygenase, calponin and LIM domain containing 2)
- WDR37 (WD repeat domain 37)
- INHBA (inhibin subunit beta A)
- LAD1 (ladinin 1)
- NLRP1 (NLR family pyrin domain containing 1)
- EEA1 (early endosome antigen 1)
- EPS8L2 (EPS8 signaling adaptor L2)
- COL4A1 (collagen type IV alpha 1 chain)
- TRHDE (thyrotropin releasing hormone degrading enzyme)
- PSMD2 (proteasome 26S subunit ubiquitin receptor, non-ATPase 2)
- ACO1 (aconitase 1)
- NEK11 (NIMA related kinase 11)
- ENTREP2 (endosomal transmembrane epsin interactor 2)
- INTS1 (integrator complex subunit 1)
- COL4A2 (collagen type IV alpha 2 chain)
- USP10 (ubiquitin specific peptidase 10)
- EPHB2 (EPH receptor B2)
- CLDN1 (claudin 1)
- MT1F (metallothionein 1F)
- CLEC4E (C-type lectin domain family 4 member E)
- GDF5 (growth differentiation factor 5)
- TGM2 (transglutaminase 2)
- KATNB1 (katanin regulatory subunit B1)
- SMTN (smoothelin)
- HMOX2 (heme oxygenase 2)
- AMIGO2 (adhesion molecule with Ig like domain 2)
- EXTL3 (exostosin like glycosyltransferase 3)
- GGA3 (golgi associated, gamma adaptin ear containing, ARF binding protein 3)
- APBB1IP (amyloid beta precursor protein binding family B member 1 interacting protein)
- COTL1 (coactosin like F-actin binding protein 1)
- OSBPL3 (oxysterol binding protein like 3)
- F2RL1 (F2R like trypsin receptor 1)
- KIFC3 (kinesin family member C3)
- CYP24A1 (cytochrome P450 family 24 subfamily A member 1)
- PLCB4 (phospholipase C beta 4)
- EDNRA (endothelin receptor type A)
- RRAD (RRAD, Ras related glycolysis inhibitor and calcium channel regulator)
- NUDC (nuclear distribution C, dynein complex regulator)
- MEAK7 (MTOR associated protein MEAK7)
